SPso4L
Caenorhabditis elegans, WormBase anatomy annotations

Socket of male copulatory spicule

Identifier: WBbt:0004950
Parent terms: is a SPsoL

Genes expressed here (1):
- dbl-1 (Protein dbl-1): WBPaper00003401
